Organism: Homo sapiens
Source: Enrichr library Cancer Cell Line Encyclopedia
Set type: genes highly expressed in a cancer cell line relative to other lines
Resource: https://portals.broadinstitute.org/ccle/home

Genes (90):
ADAM8, ADAMTSL4, ADIPOR1, ALS2CL, ANO8, ARMC5, ARTN, ATP2C2, BMPER, BRSK1, C4orf36, CDC50B, CLCF1, CLTRN, COL4A6, COL7A1, CPZ, CRCT1, CTNNB1, CYP11B2, CYSRT1, DMBT1, DUOX1, EPN1, FBXL18,
GABARAPL3, GDF2, GKN2, GPR137, HSF2BP, IGFL1, IGSF11-AS1, IL11, IL1A, IL24, INSL4, IRF6, IRX4, KCNJ12, KISS1, KRT17, KRT81, LILRA3, LINC02078, LOC100131434, LOC100505750, LOC100506769, LOC100507221, LOC283335, MAPK8IP3,
MIR205, MMP28, MPRIP, MUC4, NALCN, NECTIN4, OLR1, OSBP2, PAX5, PCNX3, PLCH2, PPBP, PTGS2, RASD1, RASSF10, RIC3, RIMKLB, RNASE7, SCAMP4, SCUBE1, SEMA3B, SEMA3F, SIK1, SKIL, SLC37A2,
SMIM11, SOX15, SOX7, STEAP4, TGFA, TMC7, TNFRSF10C, TNS4, TRIM17, UBE2DNL, UPK2, UPK3B, VPS9D1, VRTN, XK

Set: NCIH292 LUNG
